monoatomic ion transmembrane transport
Bos taurus, Gene Ontology annotations

A process in which a monoatomic ion is transported across a membrane. Monatomic ions (also called simple ions) are ions consisting of exactly one atom.

Identifier: GO:0034220
Synonyms: ion membrane transport; transmembrane ion transport
Parent terms: is a monoatomic ion transport; is a transmembrane transport
Child terms with annotated genes: establishment or maintenance of transmembrane electrochemical gradient (6); monoatomic cation transmembrane transport (574); monoatomic anion transmembrane transport (103)
Aspect: biological process
Further genes annotated only to more specific terms: 577
Evidence codes: IBA biological aspect of ancestor; IEA electronic annotation; ISS sequence or structural similarity

Genes annotated directly (2):
- P2RX4 (purinergic receptor P2X 4): involved in, ISS; IEA
- TMEM120A (transmembrane protein 120A): involved in, IEA; ISS

Genes annotated directly: involved in, IEA (98):
A0AAA9T5B9, ASIC2, ASIC3, ATP13A4, ATP13A5, ATP6V1F, CALHM1, CALHM3, CALHM5, CATSPER1, CATSPER2, CATSPER3, CATSPER4, CFTR, CHRNA9, CHRNB2, CLCA2, CNGA3, CNGB1, CNGB3, G3MZB6, GABRA1, GABRA2, GABRA3, GABRA4,
GABRA5, GABRA6, GABRB1, GABRB2, GABRB3, GABRD, GABRE, GABRG1, GABRG2, GABRG3, GABRP, GABRQ, GABRR2, GABRR3, GJA1, GJC1, GLRA1, GLRA3, GLRA4, GLRB, GRIA1, GRIA2, GRIA3, GRIA4, GRID1,
GRID2, GRIK1, GRIK3, GRIK4, GRIK5, GRIN3A, GRIN3B, HTR3C, KCNA1, KCNA3, KCNC2, KCNC4, KCND3, KCNF1, KCNG2, KCNH4, KCNH6, KCNK3, KCNQ2, KCNS3, KCNV1, LOC112441549, LOC616094, PIEZO1, PIEZO2,
SCN2A, SCN8A, SCN9A, SCNN1D, SFXN1, SFXN2, SFXN3, SFXN4, SFXN5, TMC1, TMC2, TMC3, TMC4, TMC5, TMC7, TMC8, TMEM37, TMEM63A, TMEM63B, TPC3, TPCN1, TRPV1, TRPV4

Genes annotated directly: involved in, IEA; IBA (17):
- CHRNA5 (cholinergic receptor nicotinic alpha 5 subunit)
- CHRNA2 (cholinergic receptor nicotinic alpha 2 subunit)
- ZACN (zinc activated ion channel)
- CHRNG (cholinergic receptor nicotinic gamma subunit)
- CHRNB3 (cholinergic receptor nicotinic beta 3 subunit)
- CHRNA6 (cholinergic receptor nicotinic alpha 6 subunit)
- CHRNA3 (cholinergic receptor nicotinic alpha 3 subunit)
- CHRNA7 (cholinergic receptor, nicotinic, alpha 7)
- HTR3B (5-hydroxytryptamine receptor 3B)
- CHRNA1 (cholinergic receptor nicotinic alpha 1 subunit)
- CHRNB1 (cholinergic receptor nicotinic beta 1 subunit)
- CHRNE (cholinergic receptor nicotinic epsilon subunit)
- CHRND (cholinergic receptor nicotinic delta subunit)
- CHRNA10 (cholinergic receptor nicotinic alpha 10 subunit)
- CHRNA4 (cholinergic receptor nicotinic alpha 4 subunit)
- CHRNB4 (cholinergic receptor nicotinic beta 4 subunit)
- HTR3A (5-hydroxytryptamine receptor 3A)
